Organism: Homo sapiens
Source: miEAA, HMDD precursor

microRNAs (30):
- hsa-let-7b
- hsa-let-7d
- hsa-mir-106b
- hsa-mir-130a
- hsa-mir-132
- hsa-mir-134
- hsa-mir-139
- hsa-mir-146a
- hsa-mir-155
- hsa-mir-15a
- hsa-mir-17
- hsa-mir-181c
- hsa-mir-184
- hsa-mir-21
- hsa-mir-210
- hsa-mir-221
- hsa-mir-222
- hsa-mir-223
- hsa-mir-23a
- hsa-mir-298
- hsa-mir-301a
- hsa-mir-30a
- hsa-mir-30b
- hsa-mir-320a
- hsa-mir-323a
- hsa-mir-342
- hsa-mir-34a
- hsa-mir-378a
- hsa-mir-4446
- hsa-mir-451a

microRNA set: Epilepsy
